Synthesis of Dolichyl-phosphate
Homo sapiens, miEAA, miRPathDB Reactome mature

microRNAs (1):
hsa-miR-100-5p
